Organism: Homo sapiens
Source: DSigDB
Evidence: text mining of abstracts

Genes named with it (27):
- ALB (albumin): PMID 22724678, 21219728, 22003015, 22232237, 22332808
- BBS9 (Bardet-Biedl syndrome 9): PMID 21216665, 22260967, 23567294, 24693976, 23525880, 22611201
- CDT1 (chromatin licensing and DNA replication factor 1): PMID 23981337, 23981337, 21821074, 22995704, 23739990, 24098909
- CFB (complement factor B): PMID 23791428, 23791230, 22450788, 20870591, 20622493, 24397881
- CSN2 (casein beta): PMID 20105522, 20105522, 21442924, 22843722, 20151850, 23875816
- CYLD (CYLD lysine 63 deubiquitinase): PMID 22400340, 22414426, 20060982, 23010049, 21458416, 20434531
- DSC2 (desmocollin 2): PMID 24413308, 23057598, 24648825, 22414426, 21116780, 23328872
- F9 (coagulation factor IX): PMID 24021098, 21072556, 23586399, 22447221, 21706070, 22324975
- GPX1 (glutathione peroxidase 1): PMID 23013510, 21639684, 20175540, 21472898, 24618844, 21812818
- HSPA4 (heat shock protein family A (Hsp70) member 4): PMID 24298554, 23516624, 21857080, 24800807, 23251568, 24058648
- INS (insulin): PMID 24329400, 21711084, 22676632, 23455203, 20636874, 22389858
- LDHA (lactate dehydrogenase A): PMID 22535541, 22019523, 20933073, 21187917, 21063835, 22274662
- MCPH1 (microcephalin 1): PMID 23116862, 23998790, 23251721, 22766282, 23660020, 20557040
- MMUT (methylmalonyl-CoA mutase): PMID 22616839, 20088679, 22087760, 23010049, 22301424, 22873799
- MPO (myeloperoxidase): PMID 21111608, 21118293, 21234704, 20811924, 23213912, 24331036
- MUC7 (mucin 7, secreted): PMID 24021098, 25055695, 20519911, 20870591, 23115970
- PDIA2 (protein disulfide isomerase family A member 2): PMID 23875816, 23066186, 23066183, 24967360, 24061410
- PHETA1 (PH domain containing endocytic trafficking adaptor 1): PMID 21443951, 24180135, 24723100, 20091052, 20412872, 21574385
- PLXNA3 (plexin A3): PMID 22696430, 24803211, 23489206, 22465546, 23055529
- RHO (rhodopsin): PMID 24449439, 20229064, 24231407, 19895254, 24129676, 24355924
- SLC25A16 (solute carrier family 25 member 16): PMID 21866795, 22734433, 20686256, 22830432, 22887931, 23376200
- SLC25A20 (solute carrier family 25 member 20): PMID 20519911, 20870591, 23115970, 24022779, 24736576
- SLC7A1 (solute carrier family 7 member 1): PMID 24204687, 20503927, 23509799, 22673104, 21656082, 23577220
- SLN (sarcolipin): PMID 22830432, 20503927, 22619540, 21749381, 21711084, 19694503
- TRAPPC9 (trafficking protein particle complex subunit 9): PMID 22954449, 21296945, 20685467, 25027489, 23090111, 23544554
- WDR48 (WD repeat domain 48): PMID 22515197, 22725977, 21616528, 23547716, 21171814
- ZNF469 (zinc finger protein 469): PMID 23066184, 21861241, 24388913, 21329757, 22564007, 25006551

Compound: Tween 60
